Organism: Homo sapiens
Source: Probes & Drugs

Targets (5):
- FTL (ferritin light chain): biochemical pActivity 4.7
- KMT2A (lysine methyltransferase 2A): biochemical pActivity 4.75
- MEN1 (menin 1): biochemical pActivity 4.75
- POLB (DNA polymerase beta): biochemical pActivity 5.6
- RORC (RAR related orphan receptor C): biochemical pActivity 4.75

Compound: PD227401
